# neuroimaging

Organism: Homo sapiens
Source: Harmonizome dataset GeneRIF Biological Term Annotations
Set type: biological term
Association: gene-biological term associations from literature-supported statements describing functions of genes
Measurement: association by literature curation

Genes (25):
ACTA2, ADRA2A, APP, BDNF, BIN1, C9orf72, CDK5RAP2, CIT, CNTN5, COMT, DISC1, ENO2, FGFR3, GRN, MAPT, MLC1, NDEL1, NOTCH3, OSTM1, PARK7, PPT1, PTH, ROBO3, SORL1, TARDBP
